microRNA: hsa-miR-574-5p (part 1 of 2)
Species: Homo sapiens
Database: DIANA-TarBase v9

Targets supported by Chimeric fragments (5):
- LMBR1 (limb development membrane protein 1)
- DIAPH3 (diaphanous related formin 3)
- KLHL42 (kelch like family member 42)
- ZNF35 (zinc finger protein 35)
- SESN1 (sestrin 1)

Targets supported by Chimeric fragments, HITS-CLIP, PAR-CLIP (1):
- ZNF292 (zinc finger protein 292)

Targets supported by Chimeric fragments, HITS-CLIP, PAR-CLIP, RNA-Seq (1):
- MYCBP (MYC binding protein)

Targets supported by Chimeric fragments, HITS-CLIP, PAR-CLIP, RNA-Seq, qCLASH (1):
MT-ND4

Targets supported by Chimeric fragments, HITS-CLIP, RNA-Seq (1):
PEA15

Targets supported by Chimeric fragments, RNA-Seq (1):
- PMAIP1 (phorbol-12-myristate-13-acetate-induced protein 1)

Targets supported by HITS-CLIP (363):
AAR2, ABAT, ABLIM1, ACACA, ACTA1, ADAMTSL5, AFAP1L2, AFF3, AGK, AHDC1, AMFR, ANGPT2, ANKIB1, ANTXR2, AQR, ARAP3, ARFGEF1, ARFGEF2, ARHGAP19-SLIT1, ARHGEF12, ASXL2, ATIC, ATMIN, ATP5F1A, ATP6V0D1,
ATXN2, BAZ1B, BBS7, BDH1, BLOC1S2, BZW2, CACNA2D1, CACNA2D2, CACNB2, CACNB4, CACUL1, CAMK1G, CAMK4, CAPN1, CCNJ, CCSER2, CDC123, CDH11, CDK13, CELSR2, CEP78, CHST2, CKAP5, CLCN6, CLPTM1,
CNOT1, CNOT4, CPEB4, CPS1, CS, CSE1L, CTNND1, CTNND2, CUL4A, CYP7B1, DCTN2, DDHD2, DDX24, DHX29, DISP1, DNA2, DNAJC13, DOCK3, DOCK9, DOK6, EHD3, ELFN1, ELK4, ELMOD2, ELOVL2,
EMP2, ENPP5, ENSG00000228144, ENSG00000262304, ENSG00000267740, ENSG00000274944, ENSG00000284461, ENSG00000286192, ENSG00000288710, EP400, ETFA, EXOC2, FAHD2B, FAM117B, FAM124A, FBXW11, FLNC, FLRT2, FMR1, FREM2, FRY, FUNDC2, FUT9, GABBR2, GABRA1,
GABRB2, GABRB3, GABRD, GARNL3, GATA3, GEMIN4, GFOD1, GFRA1, GLYR1, GNAZ, GNB1, GNL3L, GOLGA7, GOLGB1, GPATCH2L, GPR157, GRAMD1B, GREM1, GRIA3, GSK3B, GSPT1, GTPBP10, H4C2, HACD3, HELZ,
HEPACAM, HIF1A, HLTF, HNRNPC, HOMER1, HYCC2, IER5L, IGF1R, IGLON5, IL1RAPL1, INPP4A, INTS5, INTS8, IPO9, IQSEC1, IRAG1, IRX4, JDP2, KALRN, KAT6B, KBTBD4, KCNQ3, KGD4, KIAA1671, KIF1B,
KIF3C, KIF5A, KMT2A, KSR1, LCMT1, LIN54, LPP, LRCH3, LRRC8B, LRRTM2, LSM14B, LSR, MACF1, MAD1L1, MAML2, MAN1A1, MAN1A2, MAN1C1, MAP2, MAP4K4, MAP7, MARVELD2, MAST4, MCCC1, MED19,
MIS18BP1, MNT, MON2, MORF4L1, MRPS2, MRPS23, MRTFB, MTA2, MTMR9, MUC5B, MUC6, MYCBP2, NCDN, NDN, NDP, NDRG2, NF1, NFIA, NFIC, NFYC, NGF, NIF3L1, NKAIN2, NLRC4, NMNAT2,
NR2F1, NR3C2, NRCAM, NRGN, NRIP1, NRXN1, NSD3, ODF2, OLFML2A, ORC5, P2RX5-TAX1BP3, PAK3, PCGF3, PCMTD1, PDCD4, PDE12, PDE3A, PDLIM1, PHLPP2, PIAS4, PITPNB, PITRM1, PLP1, PNRC1, PODXL,
POMK, PPARA, PPAT, PPFIA2, PPM1D, PPM1E, PPP4R3A, PPP6C, PRDM15, PRDM4, PRKAG1, PRKCB, PROX1, PSMD11, PSME4, PTEN, PTGR1, PTPDC1, PTPN4, PTPRD, PTPRZ1, PYGO2, RAB3C, RAB3IP, RAD23A,
RALGAPA2, RARS1, RASA1, RC3H2, REV1, RFXAP, RGS4, RMND5B, ROBO2, ROCK2, RPL28, RPL3L, RREB1, RSBN1L, RSF1, SAMHD1, SCMH1, SEC63, SEMA4G, SEMA6D, SEPTIN7, SERF2, SH2D3C, SHANK3, SHPK,
SIPA1L2, SKIDA1, SLC10A7, SLC16A7, SLC1A3, SLC23A2, SLC24A2, SLC26A2, SLC35F1, SLC36A1, SLC39A6, SLC4A10, SLC7A1, SLC7A2, SLIT1, SOAT1, SP1, SP9, SPART, SPIN1, SPOCK3, SRCIN1, SRSF10, ST18, STIM2,
STON2, STRN3, STXBP5, STXBP5L, SUPT6H, SYBU, SYNRG, TAB3, TANK, TBC1D23, TBR1, TBX3, TCF4, TDP1, TECPR2, TENM4, TGFBR2, TGIF2, TIMM17B, TIPRL, TM9SF2, TM9SF3, TMBIM4, TMEM130, TMEM170B,
TMEM214, TMX2-CTNND1, TNFSF10, TNPO1, TNPO3, TNS1, TPP2, TPTEP2-CSNK1E, TRAPPC4, TRIP10, TTLL7, TTN, UBASH3B, UBE2B, UBE2V2, UBE4A, UNC13B, UNC13D, USP34, USP9Y, VMA21, VSNL1, WDR11, WDR17, WDR19,
WDR35, WDR41, YEATS2, YWHAG, ZDHHC20, ZFC3H1, ZNF133, ZNF322, ZNF337, ZNF385D, ZNF518B, ZNF585B, ZNF875

Targets supported by HITS-CLIP, PAR-CLIP (127):
- ABL2 (ABL proto-oncogene 2, non-receptor tyrosine kinase)
- ACVR2B (activin A receptor type 2B)
- AMMECR1L (AMMECR1 like)
- ARHGAP1 (Rho GTPase activating protein 1)
- ARIH1 (ariadne RBR E3 ubiquitin protein ligase 1)
- ARMH3 (armadillo like helical domain containing 3)
- ATP1A1 (ATPase Na+/K+ transporting subunit alpha 1)
- BAHD1 (bromo adjacent homology domain containing 1)
- BAIAP2 (BAR/IMD domain containing adaptor protein 2)
- BTBD9 (BTB domain containing 9)
- CAMTA1 (calmodulin binding transcription activator 1)
- CAND1 (cullin associated and neddylation dissociated 1)
- CAPZA1 (capping actin protein of muscle Z-line subunit alpha 1)
- CCDC6 (coiled-coil domain containing 6)
- CCND1 (cyclin D1)
- CDC42BPB (CDC42 binding protein kinase beta)
- CEP350 (centrosomal protein 350)
- CHD7 (chromodomain helicase DNA binding protein 7)
- CHST3 (carbohydrate sulfotransferase 3)
- COL12A1 (collagen type XII alpha 1 chain)
- CORO1C (coronin 1C)
- CTPS1 (CTP synthase 1)
- CTTNBP2NL (CTTNBP2 N-terminal like)
- DICER1 (dicer 1, ribonuclease III)
- DLST (dihydrolipoamide S-succinyltransferase)
- DMXL2 (Dmx like 2)
- EEIG1 (estrogen-induced osteoclastogenesis regulator 1)
- EGFR (epidermal growth factor receptor)
- EGR3 (early growth response 3)
- EIF3A (eukaryotic translation initiation factor 3 subunit A)
- EIF3B (eukaryotic translation initiation factor 3 subunit B)
- EP300 (EP300 lysine acetyltransferase)
- ERG28 (ergosterol biosynthesis 28 homolog)
- ERLIN2 (ER lipid raft associated 2)
- FAM120A (family with sequence similarity 120 member A)
- FAT1 (FAT atypical cadherin 1)
- FOXJ3 (forkhead box J3)
- FSCN1 (fascin actin-bundling protein 1)
- FUBP3 (far upstream element binding protein 3)
- GAB1 (GRB2 associated binding protein 1)
- GALNT1 (polypeptide N-acetylgalactosaminyltransferase 1)
- GALNT7 (polypeptide N-acetylgalactosaminyltransferase 7)
- GLCCI1 (glucocorticoid induced 1)
- GNA11 (G protein subunit alpha 11)
- GPR63 (G protein-coupled receptor 63)
- HECTD1 (HECT domain E3 ubiquitin protein ligase 1)
- HIPK2 (homeodomain interacting protein kinase 2)
- HIVEP3 (HIVEP zinc finger 3)
- HM13 (histocompatibility minor 13)
- HSF2 (heat shock transcription factor 2)
- ILK (integrin linked kinase)
- IPO13 (importin 13)
- IPO7 (importin 7)
- JUP (junction plakoglobin)
- KAZN (kazrin, periplakin interacting protein)
- KIAA0232 (KIAA0232)
- KIDINS220 (kinase D interacting substrate 220)
- LNPEP (leucyl and cystinyl aminopeptidase)
- LRCH1 (leucine rich repeats and calponin homology domain containing 1)
- LRRC59 (leucine rich repeat containing 59)
- LRRC8A (leucine rich repeat containing 8 VRAC subunit A)
- LYST (lysosomal trafficking regulator)
- MAF1 (MAF1 negative regulator of RNA polymerase III)
- MBNL1 (muscleblind like splicing regulator 1)
- MCM7 (minichromosome maintenance complex component 7)
- MCMBP (minichromosome maintenance complex binding protein)
- MEMO1 (mediator of cell motility 1)
- MFAP1 (microfibril associated protein 1)
- MGAT2 (alpha-1,6-mannosyl-glycoprotein 2-beta-N-acetylglucosaminyltransferase)
- MIER3 (MIER family member 3)
- MSH6 (mutS homolog 6)
- NFATC3 (nuclear factor of activated T cells 3)
- NLK (nemo like kinase)
- NSUN5 (NOP2/Sun RNA methyltransferase 5)
- NUAK2 (NUAK family kinase 2)
- PCNX1 (pecanex 1)
- PDZD8 (PDZ domain containing 8)
- PLAGL2 (PLAG1 like zinc finger 2)
- PLXNB2 (plexin B2)
- PSME1 (proteasome activator subunit 1)
- PTK2 (protein tyrosine kinase 2)
- PUM1 (pumilio RNA binding family member 1)
- RAB3B (RAB3B, member RAS oncogene family)
- RAB7A (RAB7A, member RAS oncogene family)
- RIPK2 (receptor interacting serine/threonine kinase 2)
- RNF213 (ring finger protein 213)
- SATB2 (SATB homeobox 2)
- SEC23A (SEC23 homolog A, COPII component)
- SHCBP1 (SHC binding and spindle associated 1)
- SHISA5 (shisa family member 5)
- SIPA1L3 (signal induced proliferation associated 1 like 3)
- SKI (SKI proto-oncogene)
- SLC12A2 (solute carrier family 12 member 2)
- SLC25A46 (solute carrier family 25 member 46)
- SLC30A7 (solute carrier family 30 member 7)
- SLC41A1 (solute carrier family 41 member 1)
- SLK (STE20 like kinase)
- SNX19 (sorting nexin 19)
- STAMBP (STAM binding protein)
- SYMPK (symplekin scaffold protein)
- TAX1BP3 (Tax1 binding protein 3)
- TBC1D14 (TBC1 domain family member 14)
- TEAD1 (TEA domain transcription factor 1)
- TFRC (transferrin receptor)
- TRIOBP (TRIO and F-actin binding protein)
- TSPO (translocator protein)
- UBE2D3 (ubiquitin conjugating enzyme E2 D3)
- UBN2 (ubinuclein 2)
- UBR4 (ubiquitin protein ligase E3 component n-recognin 4)
- URB1 (URB1 ribosome biogenesis factor)
- WAC (WW domain containing adaptor with coiled-coil)
- WDFY3 (WD repeat and FYVE domain containing 3)
- WDR6 (WD repeat domain 6)
- XAB2 (XPA binding protein 2)
- XPO6 (exportin 6)
- XRCC1 (X-ray repair cross complementing 1)
- ZBTB20 (zinc finger and BTB domain containing 20)
- ZBTB34 (zinc finger and BTB domain containing 34)
- ZCCHC14 (zinc finger CCHC-type containing 14)
- ZFHX3 (zinc finger homeobox 3)
- ZFP36L2 (ZFP36 like 2 zinc finger CCCH-type)
- ZIC2 (Zic family zinc finger 2)
- ZNF143 (zinc finger protein 143)
- ZNF281 (zinc finger protein 281)
- ZNF367 (zinc finger protein 367)
- ZRANB1 (zinc finger RANBP2-type containing 1)
- ZRANB2 (zinc finger RANBP2-type containing 2)

Targets supported by HITS-CLIP, PAR-CLIP, RNA-Seq (22):
AGFG1, AHCYL1, COLGALT1, CRKL, DMD, DR1, FGFRL1, FNDC3B, IRF2, KATNAL1, KCMF1, KIF21B, MBNL2, MET, MYOF, PLEKHA5, PPIB, RNF19A, SPTBN1, TIPARP, TNFAIP3, ZNF460

Targets supported by HITS-CLIP, PAR-CLIP, RNA-Seq, qCLASH (2):
FOSL1, ARRDC3

Targets supported by HITS-CLIP, PAR-CLIP, qCLASH (10):
ANKRD52 SLAIN2 PLEC MGRN1 DHX15 PRPF8 SLC25A6 PAN2 GUSB COPG1

Targets supported by HITS-CLIP, RNA-Seq (72):
- AARS1 (alanyl-tRNA synthetase 1)
- ACSL4 (acyl-CoA synthetase long chain family member 4)
- ADARB1 (adenosine deaminase RNA specific B1)
- BCL6 (BCL6 transcription repressor)
- BPNT2 (3'(2'), 5'-bisphosphate nucleotidase 2)
- BTG1 (BTG anti-proliferation factor 1)
- CD44 (CD44 molecule (IN blood group))
- CDK17 (cyclin dependent kinase 17)
- CDKL5 (cyclin dependent kinase like 5)
- CLIC4 (CLIC family member 4)
- COL6A2 (collagen type VI alpha 2 chain)
- CSNK1E (casein kinase 1 epsilon)
- CXCL3 (C-X-C motif chemokine ligand 3)
- DOCK4 (dedicator of cytokinesis 4)
- DUSP10 (dual specificity phosphatase 10)
- EAF1 (ELL associated factor 1)
- EFEMP1 (EGF-like fibulin extracellular matrix protein 1)
- ERMP1 (endoplasmic reticulum metallopeptidase 1)
- EXOC4 (exocyst complex component 4)
- FARP1 (FERM, ARH/RhoGEF and pleckstrin domain protein 1)
- FGF14 (fibroblast growth factor 14)
- FOS (Fos proto-oncogene, AP-1 transcription factor subunit)
- GARS1 (glycyl-tRNA synthetase 1)
- GFPT1 (glutamine--fructose-6-phosphate transaminase 1)
- HPS3 (HPS3 biogenesis of lysosomal organelles complex 2 subunit 1)
- INSIG1 (insulin induced gene 1)
- JAG1 (jagged canonical Notch ligand 1)
- KLHL2 (kelch like family member 2)
- LAMP2 (lysosome associated membrane protein 2)
- LYSET (lysosomal enzyme trafficking factor)
- MAFK (MAF bZIP transcription factor K)
- MEF2A (myocyte enhancer factor 2A)
- MICAL2 (microtubule associated monooxygenase, calponin and LIM domain containing 2)
- MTURN (maturin, neural progenitor differentiation regulator homolog)
- NAV1 (neuron navigator 1)
- NET1 (neuroepithelial cell transforming 1)
- NGLY1 (N-glycanase 1)
- NR4A2 (nuclear receptor subfamily 4 group A member 2)
- NRP1 (neuropilin 1)
- OGT (O-linked N-acetylglucosamine (GlcNAc) transferase)
- P4HB (prolyl 4-hydroxylase subunit beta)
- PAM (peptidylglycine alpha-amidating monooxygenase)
- PCDH7 (protocadherin 7)
- PDK4 (pyruvate dehydrogenase kinase 4)
- PGF (placental growth factor)
- PKM (pyruvate kinase M1/2)
- PORCN (porcupine O-acyltransferase)
- PPP3CC (protein phosphatase 3 catalytic subunit gamma)
- PRKCA (protein kinase C alpha)
- PSMC3IP (PSMC3 interacting protein)
- RHOQ (ras homolog family member Q)
- RNF168 (ring finger protein 168)
- RYBP (RING1 and YY1 binding protein)
- SCAPER (S-phase cyclin A associated protein in the ER)
- SEC11A (SEC11 homolog A, signal peptidase complex subunit)
- SEC24B (SEC24 homolog B, COPII component)
- SEC24D (SEC24 homolog D, COPII component)
- SINHCAF (SIN3-HDAC complex associated factor)
- SLC31A1 (solute carrier family 31 member 1)
- SLC7A11 (solute carrier family 7 member 11)
- SMS (spermine synthase)
- SNAI2 (snail family transcriptional repressor 2)
- SRRM1 (serine and arginine repetitive matrix 1)
- STAT5B (signal transducer and activator of transcription 5B)
- TANC2 (tetratricopeptide repeat, ankyrin repeat and coiled-coil containing 2)
- TMEM87B (transmembrane protein 87B)
- WDR47 (WD repeat domain 47)
- XPNPEP1 (X-prolyl aminopeptidase 1)
- YAP1 (Yes1 associated transcriptional regulator)
- ZBTB10 (zinc finger and BTB domain containing 10)
- ZBTB41 (zinc finger and BTB domain containing 41)
- ZEB2 (zinc finger E-box binding homeobox 2)

Targets supported by HITS-CLIP, RNA-Seq, qCLASH (6):
- CALCOCO1 (calcium binding and coiled-coil domain 1)
- DHX40 (DEAH-box helicase 40)
- FN1 (fibronectin 1)
- GABARAPL1 (GABA type A receptor associated protein like 1)
- TMEM106A (transmembrane protein 106A)
- TSC22D2 (TSC22 domain family member 2)

Targets supported by HITS-CLIP, qCLASH (10):
SNX27, TUBG1, PDS5A, NDUFA11, SHISA9, IFFO2, AC132217.2, RTKN, EIF4G2, MT-ND2

Targets supported by PAR-CLIP (877):
ELOVL5, TPRG1L, SLC71A2, CNOT3, GSKIP, TOR1AIP2, ELOVL7, ZNF598, TBP, CANX, BRWD3, IST1, ZNF740, EDC4, KSR2, PLXNA1, TRIM47, IMPDH2, PACS2, TLN1, API5, TNRC6A, PLXNA3, PANX3, S100PBP,
NRBF2, WWC3, GOSR2, IDH1, CCT6A, POLR1D, ZNF142, ESS2, PRRC2A, LOC128125822, PIH1D1, RPS6KA3, DAB2IP, RAB10, LETM1, ARHGAP21, SBK1, RERE, RASAL2, SEC61A1, RCOR1, SELENON, ANO8, SSX2IP, CXXC1,
TBC1D16, DENND5A, USP39, ZNF791, PLEKHG3, TYSND1, LRRC40, GPANK1, MAP4K3, ZHX1, BRD2, CUL3, CCDC43, YES1, POLE, BHLHE41, PRC1, LATS2, BSCL2, CREB3, GPR39, HOOK1, ZNF236, UNK, BRWD1,
ERF, SEPTIN9, TENT2, NEURL4, EEFSEC, CERS6, ST14, COBL, PPP1R15B, CYBC1, SLC12A4, RBM28, CHD9, PTPN14, TEAD2, SRPK1, PIDD1, ARMC8, CHST11, COMT, KITLG, INIP, NUDT21, CLUH, TBL1XR1,
THNSL1, CAPRIN1, OSBPL8, SLC22A23, TFE3, EIF4A1, TNFAIP1, AARS2, KMT2D, LDB1, SRF, KHSRP, RNF14, PRKX, SMG1, PIP4K2A, KIAA1191, CLCN5, METAP2, UBE4B, TOM1L1, ARHGEF5, PKN2, SENP5, MAP3K14,
ATL3, RXRB, RARG, AMBRA1, GTF2F1, EIF2S1, ZNF609, EGR1, ANKRD13D, TRAF4, BTBD7, LARGE2, SLC39A7, NRAS, SOS1, JMJD8, ISCU, WNK2, BTBD1, ZBTB4, FAM120C, ATXN7L3B, GIGYF1, PDE4D, FNTA,
CLN3, NUP153, TRRAP, MTUS1, MTPN, APP, FAR1, NSUN2, RBM33, SLC4A11, TF, PMS2, TBC1D24, CPSF2, PRKDC, CCNT1, PHF20L1, THRAP3, SFI1, ZNF768, LEMD3, CCT3, GPD2, HCFC1, RNF145,
LRR1, TACC2, RTN4IP1, ZBTB48, TCF20, PIK3C2A, EPPK1, LMX1B, SREBF2, PPP1R9B, ADNP, POLG, PIK3R5, HIC2, KPNB1, PPM1A, SATB1, SRRM2, EPN1, PRPF40A, SRGAP1, TP53, GPATCH1, MAP1S, FBXO41,
SKIL, CRYBG3, AGO3, DST, CRAMP1, SCAF4, TPP1, ESPL1, CHD4, EWSR1, GAS6, SPATA2L, HECTD4, RNF11, SGMS1, SNRK, CYP24A1, L3MBTL2, PARM1, LARP4, EMG1, CDK5RAP2, NUCKS1, PLEKHG6, ATR,
TMTC2, HOXB3, ACTN1, ZFAND3, CCDC91, PDPK1, PCNA, HNRNPR, ELOC, PURA, ABCA2, SRPRA, WDR7, SMO, UBIAD1, FARSA, ANXA5, PPP1R10, ATG4C, DDX3X, KIF24, CMC2, PXN, PRNP, MAPKAPK5,
MT-CYB, ERCC6, ATP11A, PTPRS, PPIG, HSPA4, GNL1, TES, ADIPOR2, MBD6, NUP210, CEP170B, MAST2, RPS19, VHL, CNNM2, DRG1, BCLAF1, ING3, SPSB3, FRK, CREBZF, UTY, PCGF2, APOL6,
QTRT2, TSR2, MID1, HEYL, COQ10B, CLCF1, NFE2L1, MINK1, ANKRD13C, POLRMT, ZNF808, MRTFA, DDA1, HSD3B7, H4C8, MIS12, NACC1, IFNAR2, SAMD4B, KIAA1217, CACTIN, PCNX3, TAOK3, CLTC, KAT6A,
ADAMTS5, PGD, ELOVL1, NCBP3, NAA10, WDR82, BRMS1L, GABPA, SHOC2, RANGAP1, DEF8, ADCY7, DGKG, RECQL4, BCL2L12, MTMR12, MDH2, NECTIN1, GOSR1, KIAA0930, FHOD1, SLC30A4, MTMR14, PIEZO1, WDR45,
DDB1, ZNF462, CZIB, TRAF7, ARPP19, TMCO1, NLRP2, SMU1, CLDN4, MTF1, TMEM11, KLHL20, MSH2, NUAK1, NFX1, DYRK1A, PRSS21, PPAN-P2RY11, HDLBP, LIN28B, DUSP11, DCAF8, ARHGAP17, ZNF33A, FRAS1,
DCXR, SON, BCORL1, MLLT10, NOL11, STAU1, MCM2, PPP1R14B, TAF4, G3BP2, RAPH1, LMNB2, GNPDA1, NTPCR, RAB12, PSMD3, SEC16A, NSD2, ZDHHC18, ATP2A2, INO80D, IER2, SLAMF7, TSPAN3, TLCD1,
LSM3, AP2S1, SNX29, DNAJB14, UBALD1, HIPK3, IPO5, RPS5, GALK1, SDF2L1, PEX10, KIRREL1, DSEL, VPS13B, EFHD1, DCAF12, SLC25A34, ATP1B1, OSBPL5, CSTB, ZSCAN16, TMEM203, SLC9A1, ORC4, SPEG,
PPARGC1B, RAP1GAP2, ZNF264, ZNFX1, SART1, SZRD1, SIMC1, LZTS2, JADE1, PRPF19, SNAI3, KYAT3, MBD3, ZNF44, ZNF326, ARHGAP12, USB1, CRTC3, MED12, NSUN4, ANAPC1, MAK16, HNRNPL, GPATCH8, HAUS2,
SLC25A5, TSNARE1, HLA-DMA, WDR24, SLC6A20, MUC17, GAA, DNAJB1, FAT4, FMC1-LUC7L2, UBE2J1, RNF40, PHC3, ARNT, ENAH, FLNA, CAMSAP2, UBE2J2, TMEM181, TMEM132A, KIF1C, GPN2, ELFN2, USP36, ABHD17B,
LYSMD3, AP1G1, PPP1R37, LRFN4, NUP37, CCNA2, CBFA2T2, FOXK2, RAI1, KLHL12, SLC35F6, TFDP1, UBAP2L, MUL1, SNX8, MAU2, PSMC1, DPP9, POLR1A, F2R, SRA1, YTHDF3, PRDM2, WDR81, QRICH1,
CDK3, SCX, DUSP7, RIC1, KAT5, NRG4, TAF1B, BAG3, RAPGEF6, ZYG11B, ZMAT5, USP21, KPNA1, KLF2, STIP1, EXOSC10, VAPB, TMEM127, TMEM79, PAIP2, ATXN7L3, WASL, CREB1, DESI1, RAB11FIP1,
XPO1, FASN, ENSG00000284292, NUP42, OSBPL9, ABCC2, PI4KB, RAB11FIP4, WDR12, AP1B1, IARS1, GOLPH3, C6orf89, DCK, ASPM, MTMR4, ETF1, EEF2, RBSN, CDV3, CASKIN2, NR6A1, KDM6A, AMMECR1, ATG2A,
CUL1, GRB2, AJUBA, TBCD, ZBTB17, GORASP2, C11orf24, CDC37, MON1A, IGBP1, CLCN3, ZC3H14, MARVELD1, CPSF6, AHCY, ABCA7, NANOS1, TSEN54, CSNK1G2, DNM1L, AREL1, CDC50A, ZNF778, SAP130, ZNF587B,
PRR14L, EML4, ARRDC2, CYB561D1, DHX8, TXNDC11, DOT1L, C1QBP, ZBTB7A, EHMT2, LATS1, USP54, USP31, CDKAL1, G6PD, ADGRL1, ALG11, YY1, TNPO2, LRP3, RBM42, AMOTL1, NCAPD2, NUDT3, CTDP1,
SCAF11, STK11, PTPMT1, PFAS, PHIP, SF1, RNF167, ZFP36L1, B4GALT1, ARHGAP35, CCL4, POM121, FAM120B, UNC5B, EIF4G1, VASH1, LAMTOR4, PPP1R12C, SLC4A3, PIP5K1C, CDK6, PABIR1, SOCS7, TRAK2, PHB2
